GO0000729 dna double strand break processing
Mus musculus, miEAA, miRWalk GO mature

microRNAs (3):
mmu-miR-149-5p, mmu-miR-15a-5p, mmu-miR-181a-5p
